GO term: sphingosine N-acyltransferase activity
Species: Candida parapsilosis CDC317
Database: Gene Ontology annotations
Description: Catalysis of the reaction: acyl-CoA + sphingosine = CoA + N-acylsphingosine.
Identifier: GO:0050291
Synonyms: ceramide synthase activity; dihydroceramide synthase activity
Parent terms: is a acyltransferase activity, transferring groups other than amino-acyl groups
Aspect: molecular function
Evidence codes: IEA electronic annotation

Genes annotated directly (1):
- LAC1 (Lac1p): enables, IEA
